Organism: Homo sapiens
Source: Enrichr library Rare Diseases AutoRIF ARCHS4 Predictions
Set type: genes associated with a disease
Resource: https://amp.pharm.mssm.edu/geneshot/

Genes (200):
CTSS, MAPKAPK2, CCRL2, NFKB1, OAS2, AMPD3, CEBPB, ISY1-RAB43, ICAM1, MYD88, HLA-DRB1, LILRB4, LCP1, STAT5A, WAS, NOD2, NCF1, LILRA6, TLR2, GRAMD1A, GMIP, SLC43A2, AQP9, PARP12, ELL,
EHD1, NINJ1, LAP3, PILRA, TGFB1, MAN2B1, PTPN1, SMAP2, MSC, GRINA, TNFAIP2, SBNO2, LGALS9, GNAI2, RHOG, IRF5, CTSH, SIGLEC9, LYN, C5AR1, CD53, FMNL1, PIK3R5, SIRPA, SIGLEC1,
ADPRH, SLC2A6, CYBB, MGAT1, CYBA, ITGAX, VASP, DHX58, FERMT3, TNFRSF1B, PLAUR, ZC3H12A, ARAP1, RASSF5, FCGRT, C3AR1, CCR5, TRAF1, TOM1, STXBP2, LILRB3, PTAFR, ABCD1, ADA2, HCLS1,
ELF4, EMILIN2, LAPTM5, MYO9B, NCKAP1L, CSK, LITAF, TYMP, NFKB2, SECTM1, CYTH1, GRN, NADK, IRF7, APOL3, SPI1, ARHGEF2, SQOR, CD4, GAK, ACSL1, IFIT3, LILRB2, CCR1, SH3BP1,
ARRB2, ARHGAP27, CD40, IFI30, NPL, ARHGAP30, STAT6, MMP19, FCER1G, IL10RA, THEMIS2, PPP1R18, OASL, HLA-B, MX2, GPR84, NCF1B, TFEB, PIK3AP1, PRKCD, CREG1, ZNFX1, PARP10, RELB, EHBP1L1,
CMPK2, NFKBIE, SLAMF7, EFHD2, HCK, CSF2RB, ADAM8, AOAH, PTPN6, LCP2, TCIRG1, OAS1, APOBR, MPEG1, TICAM1, MYO1G, OSCAR, TLR8, RNF19B, SLC15A3, HLA-E, PARP14, TMEM127, RPS6KA1, PLEKHO2,
IFI35, NUCB1, PFKFB3, PIM3, SOCS1, MX1, NCF2, STX11, BCL3, TYROBP, NCF1C, RAB35, AP5B1, TRIM25, STK40, GPR132, ADGRE5, TYK2, RAPGEF1, WIPF1, ADGRE2, IFNGR2, LILRB1, HELZ2, ADORA2A,
CD274, CTSZ, GPSM3, FGR, IL6R, PLEKHO1, RIN3, TNIP1, TNFRSF14, MOB3C, IL1RN, IRF1, IFIH1, CYTH4, TAP1, GBP2, VAV1, CD68, UNC93B1, LSP1, PPM1M, HLA-A, ANXA11, OGFR, PSAP

Gene list: Smallpox
